OSC-19
Homo sapiens, Enrichr library DepMap WG CRISPR Screens Sanger CellLines 2019

Set type: genes whose CRISPR knockout reduces the fitness of a cancer cell line
Resource: https://depmap.org/

Genes (276):
ABCA5, ABCB5, ABHD17A, ACAP2, AKTIP, ALG13, ALG5, ANKMY2, ANLN, AP3S1, ARHGAP24, ARID2, ARL4A, ATP5MJ, BARD1, BLTP3B, BNIP3, BOLA3, BORA, BTBD3, C12orf42, C22orf46P, CACNG3, CCAR1, CCDC9,
CCNB1, CCNC, CD9, CDK6, CELSR2, CFAP20, CFAP47, CHD8, CHORDC1, CIAO2A, CIMIP1, CIT, CLASRP, CMC1, CNOT1, CNOT4, CNOT9, COX19, COX20, CPSF4, CSTA, CSTF1, CT83, CTAGE9, CYP3A43,
DAZL, DBX2, DCPH1, DCTN4, DDX3X, DDX42, DDX50, DDX51, DEFB129, DIPK1A, DNAAF10, DPY19L1, DROSHA, DSEL, DTWD1, EAF1, EAPP, EFHD2, EFNB2, EFR3A, EIF1AY, EIF2B1, ETFRF1, EXOSC1, FAAP24,
FAM133B, FAM228A, FAM91A1, FAR2, FTH1, GLRX, GON4L, GOSR1, GOT2, GTF3C4, GTPBP10, H2AC12, H2AC19, H2AC7, H2AX, H3C15, HAPSTR1, HEPN1, HGS, HIGD1A, HMGN2, HMMR, HNRNPA2B1, ICE2, IER3IP1,
IFNA4, IFNA5, IFTAP, ING3, IPO7, IQCB1, ISY1-RAB43, JAG1, JUNB, KATNB1, KIAA1143, KIF2A, KLB, KLF10, KRT83, KRTAP12-4, KRTAP5-3, KRTAP5-7, KRTAP9-2, LLPH, LMO7DN, LOC152586, MAD2L1BP, MAP1LC3B, MAP2K4,
MATR3, MCMDC2, MED29, METTL15, MGAT4A, MIS18A, MIS18BP1, MIX23, MIXL1, MLST8, MOB4, MPPE1, MRPL42, MTAP, MTPAP, MYG1, NCEH1, NCKAP5L, NCOR1, NDE1, NDUFA5, NOTCH2NLA, NPFFR2, NPY1R, NSMCE2,
NUCB2, NUP42, NXF1, OLFML1, OPRPN, ORC5, PA2G4, PADI2, PAIP1, PALB2, PARP11, PCBD2, PDAP1, PFDN1, PFDN4, PFDN5, PHGR1, PIGW, PIGY, PIK3CB, PIK3R3, PKN2, PLA2G10, PLA2G7, PNPLA8,
POC1A, POGLUT2, PPP1CA, PPP2CA, PPP2R2A, PPP2R5C, PPP3CB, PPP4R3A, PPP6R3, PRKRIP1, PRPF39, PRR11, PSMC5, PSMD8, PTMS, PTP4A1, RAB6A, RAB6B, RAD9B, RAP1B, RBM18, RCBTB2, RFC1, RGPD2, RHEBL1,
RLIM, RMI1, RNF212B, RNF34, RPAIN, RPN1, RPP25L, RPRD1A, RSPH9, RSRC2, RUMY4, SHLD1, SKA3, SKAP2, SLC19A2, SMG7, SNX6, SPEF2, SRP72, STX5, SUCLA2, SUGT1, SYCP1, TBCC, TBL1XR1,
TFDP1, TFPI, TIPARP, TM2D2, TMEM167A, TMEM230, TMEM258, TMEM68, TMSB4Y, TP63, TRIM37, TUBB4B, TUBG2, TVP23C, TXNDC16, TYMS, UBA5, UBA6, UBE2H, UBE2S, UCHL5, UFC1, UGT1A5, UGT2B15, UQCR11,
USP12, USP7, VBP1, VGLL3, VNN2, VPS37A, WAC, WASF2, WDR46, WDR74, WNK1, WWTR1, XKR3, YAP1, YIPF6, YWHAE, ZCRB1, ZDHHC18, ZMAT2, ZNF431, ZNF484, ZNF559, ZNF674, ZNF69, ZNF844,
ZNRD2
